normal protein localization to cytoplasm during cellular response to salt stress
Schizosaccharomyces pombe, PomBase single-locus phenotype annotations

A cell phenotype observed in the vegetative growth phase of the life cycle in which the localization of a protein to all or part of the cytoplasm is normal (i.e. indistinguishable from wild type) during a cellular response to salt stress.

Identifier: FYPO:0004063
Synonyms: normal protein localisation to cytoplasm during cellular response to salt stress; normal protein localization to cytoplasm during cellular response to salt stress during vegetative growth; normal protein localization to cytoplasm during salt stress
Parent terms: is a normal protein localization to cytoplasm

Genes whose perturbation gives this phenotype (1):
- crm1 (karyopherin/importin beta family nuclear export signal receptor Crm1): crm1-809 (amino_acid_mutation, Not assayed or wild type, microscopy) PMID:10233152
